Transcription factor: ZBTB33 (zinc finger and BTB domain containing 33)
Species: Homo sapiens
Database: ChEA3 tissue library, cervix
Content: genes co-expressed with the factor in samples of this tissue

Co-expressed genes (300):
RLIM, RBAK, EFCAB7, FAM199X, TMX2P1, TLCD4-RWDD3, YOD1, PRKAB2, RANBP6, ZC3H11A, FUBP1, RHOT1, LPGAT1, ZNF749, PTAR1, FRG1GP, ZFP62, RAVER2, HNRNPDL, DENND11, NR2C1, MTX3, PRKAA2, SKIC3, TCERG1,
ZRANB2, ZBTB34, PDIK1L, RP11-192M23.1, ELK4, LRRC58, MTERF2, PKN2, NUFIP2, SRSF11, PANK3, PLEKHA8, DCAF4L2, PAXBP1, ZBTB26, CRYGS, RP11-777F6.3, CDC7, MTERF3, PHF6, RNF169, AK3P3, TRMT13, ADAT2, JRKL,
PURA, RBM26, PLEKHA8P1, MBLAC2, LUC7L3, CRKL, TEX56P, VCPIP1, ZXDB, FAM185BP, MYSM1, SMAD5, TEX15, CDCA7, ZGRF1, VMA21, ZDHHC23, ETAA1, RP11-568G11.4, HAUS6, FEM1B, RBL2, PFKFB2, SSX2IP, PNISR,
FAM20B, UBA5, SRSF1, ARGLU1, VN1R81P, ASB14, KLHL9, RP11-536L3.4, RAD54B, ATP5F1AP10, SOCS6, ZNF12, PRPF39, DEPDC1, ZNF678, BBS10, FBXO9, ZSCAN9, ZXDA, ARHGAP21, CAPRIN2, COPB1, FHIP2A, ROCK2, NAE1,
SLC5A3, ZZZ3, XPO4, MFSD8, ZKSCAN8, TRIM44, VPS54, ABCD3, PRKD3, NEMP1, KITLG, RP11-562I5.2, ZNF700, CEP290, METTL4, BBX, AC011290.5, URI1, DNM1L, ZBTB5, SLC35G1, NTAN1P2, IGHVIII-44, UHMK1, ATL2,
PPP4R3B, CCNYL2, SAGE1, PRPF40A, HLTF, RPRD1A, ZNF449, MSANTD4, ASAH2, ACAD11, RP11-562I5.1, GPSM2, FAR1, MIB1, PHOSPHO2, BPNT2, THOC1, SASS6, ZNF248, MTF2, TPP2, DUS4L, HS2ST1, KLHL31, MAGOH2P,
FRG1FP, RP11-474D14.2, SAMD8, SH3GL2, LANCL1, KLHL11, SMIM13, CTAGE15, CCDC43, ANAPC4, RBMXL1, WWC2, C5orf24, CFHR4, DYRK2, YTHDC2, PRELID3B, CPSF6, CACUL1, OTUD6B, RABEP1, CEP120, ZBTB6, UCHL5, DMXL1,
SLF1, ZBTB41, RFXAP, CTA-246H3.11, TLCD4, RP3-468K18.6, C1QL3, FIGNL1, POLR2B, RP11-326C3.16, DNA2, RHEBP1, PREPL, SRPK1, HMGN1, DHX15, RP11-577H5.1, BMI1, RDH14, GCFC2, ZNF146, CENPF, RANBP3L, CMTM4, EEF1AKMT2,
NANP, CCP110, SNRNP48, CEP57, LRP6, TADA1, IARS2, SSX6P, RGPD3, IGIP, PDCD2, ZNF572, EXOC8, CFAP97, PLPP6, FBXO28, RP11-155G14.5, ELOCP19, TRIT1, SRGAP2C, USP25, USP1, PTPDC1, PDZD8, RP11-175P13.3,
FAM76B, RP3-405J10.5, LIN9, ZNF443, LRRC46, LGR4, SMARCAD1, AC013267.1, NEU3, ZNF318, BIVM-ERCC5, ZNF680, RP11-157L3.11, CRYZP1, PSIP1, CDH12P2, FASTKD1, ANKIB1, CTAGE4, TRIM33, FOXJ3, SOCS5, ARL5A, ELP1, CENPU,
RBM12B, U2SURP, LSM11, NUDT21, TAS2R6P, BUB3, ZNF189, WDR43, USP45, FBXO43, DIO2, GLMN, RP11-474L23.3, TMTC4, RP11-266L9.3, CAND1, TIA1, ZBTB1, TPR, FOXD4L5, RP11-521C10.1, RP11-411B6.6, PHIP, MACIR, TTC13,
TARBP1, TRUB1, WDCP, TASOR, LTN1, RFC3, RMP64, CCDC54, ANKRA2, TTC12, MED23, MTR, ZNF770, IPPK, EZH2, C20orf202, PTCD3, GSTT2, ITGB3BP, RP11-210N13.1, BIVM, GNL3, PAIP1P1, PHF3, ZFAND1
